ubiquitin-like protein transferase activity
Aspergillus nidulans FGSC A4, Gene Ontology annotations

Catalysis of the transfer of a ubiquitin-like from one protein to another via the reaction X-ULP + Y = Y-ULP + X, where both X-ULP and Y-ULP are covalent linkages. ULP represents a ubiquitin-like protein.

Identifier: GO:0019787
Synonyms: small conjugating protein transferase activity
Parent terms: is a aminoacyltransferase activity; is a catalytic activity, acting on a protein
Child terms with annotated genes: ubiquitin-protein transferase activity (96); Atg12 transferase activity (1); NEDD8 transferase activity (2); SUMO transferase activity (4); ubiquitin-like protein conjugating enzyme activity (24); ubiquitin-like protein ligase activity (74)
Aspect: molecular function
Evidence codes: IEA electronic annotation

Genes annotated directly (3):
- ANIA_10728 (ATG3/ATG10 family protein): enables, IEA
- atg3: enables, IEA
- ANIA_10324 (NEDD8-conjugating protein UBC12): enables, IEA

Further genes annotated to more specific terms (101):
- ANIA_02162 (E3 ubiquitin-protein ligase RNF216)
- ANIA_06404 (uncharacterized protein)
- ANIA_10100 (Rcat domain-containing protein)
- cyp8
- ANIA_03999 (ubiquitin-ubiquitin ligase HUL5)
- ANIA_07577 (ubiquitin-conjugating enzyme E2)
- ANIA_07713 (C3HC4 finger protein)
- ANIA_02761 (ubiquitin-conjugating enzyme)
- ANIA_02256 (DEAD/DEAH box helicase)
- ANIA_08844 (SCF ubiquitin ligase complex subunit rbxA)
- ANIA_05051 (putative RING finger domain protein)
- ANIA_03644 (E2 ubiquitin-conjugating protein MMS2)
- ANIA_06905 (putative RING finger domain protein)
- ANIA_04637 (PA and RING finger domain protein)
- ANIA_03136 (ubiquitin-conjugating enzyme E2)
- ANIA_01179 (uncharacterized protein)
- ANIA_10307 (SH3 domain protein)
- ANIA_06609 (RBR-type E3 ubiquitin transferase)
- ANIA_01995 (uncharacterized protein)
- uvsJ
- cwc24
- ANIA_01658 (putative RING finger protein)
- ANIA_04072 (putative histone deacetylase complex subunit (Hos4))
- ANIA_10556 (ubiquitin-ubiquitin ligase UFD2)
- ANIA_01761 (E2 ubiquitin-conjugating protein UBC8)
- ANIA_06574 (E3 ubiquitin-protein ligase BRE1)
- ANIA_05961 (putative ATP-dependent protease (CrgA))
- dscA (ubiquitin-protein ligase dscA)
- ANIA_04955 (RING finger domain protein)
- ANIA_02184 (putative RING finger domain protein)
- ANIA_10760 (uncharacterized protein)
- ANIA_00883 (putative ubiquitin-conjugating enzyme)
- dcn1
- ANIA_01746 (protein hulC)
- ANIA_04359 (RING finger protein)
- ANIA_05906 (putative U-box domain protein)
- atg12
- ANIA_10792 (putative RING finger domain protein)
- tom1 (E3 ubiquitin-protein ligase TOM1)
- ANIA_02442 (putative ubiquitin-protein ligase (Asi3))
- ANIA_02413 (ubiquitin-conjugating enzyme E2)
- ANIA_01874 (protein hulD)
- ANIA_10707 (putative SNF2 family helicase/ATPase)
- ANIA_10068 (E3 ubiquitin-protein ligase HEL2)
- ANIA_08702 (E2 ubiquitin-conjugating protein UBC13)
- ANIA_04497 (MIZ zinc finger domain protein)
- skpA (SCF ubiquitin ligase subunit skpA)
- ANIA_02961 (HECT-type E3 ubiquitin transferase)
- hulA
- ANIA_00436 (ubiquitin-protein ligase RMD5)
- ANIA_09320 (uncharacterized protein)
- ANIA_01909 (uncharacterized protein)
- ANIA_06906 (E3 ubiquitin-protein ligase PRP19)
- ANIA_10365 (putative ubiquitin conjugating enzyme (UbcB))
- ANIA_01159 (putative ubiquitin conjugating enzyme E2)
- pex12 (ubiquitin-protein ligase peroxin 12)
- ANIA_08013 (anaphase promoting complex subunit CDC23)
- ANIA_10394 (anaphase promoting complex subunit 11)
- ANIA_06136 (E3 ubiquitin-protein ligase SSM4)
- ANIA_07431 (cleavage polyadenylation factor subunit MPE1)
- uvsH
- ANIA_05185 (RING-type E3 ubiquitin transferase MAG2)
- ANIA_09421 (E3 ubiquitin-protein ligase RNF103)
- ANIA_06908 (FHA domain protein)
- ANIA_04518 (WD repeat protein)
- ANIA_02212 (E2 ubiquitin-conjugating protein UBC1)
- ANIA_03923 (putative ubiquitin-protein ligase E3 component (UBR1))
- ANIA_10228 (CCR4-NOT core ubiquitin-protein ligase subunit MOT2)
- ANIA_04272 (DNA repair protein RAD16)
- ANIA_04056 (protein pexB)
- ANIA_10822 (uncharacterized protein)
- fyv10
- ANIA_06646 (uncharacterized protein)
- ANIA_10251 (putative RING and UBP finger domain protein)
- ANIA_08258 (E2 ubiquitin-conjugating protein UBC7)
- ANIA_03039 (RING finger domain protein)
- ANIA_05934 (uncharacterized protein)
- ANIA_10874 (ubiquitin-conjugating enzyme E2)
- ANIA_07338 (ubiquitin-conjugating enzyme E2)
- hrdA (E3 ubiquitin-protein ligase HRD1)
- pex4 (putative ubiquitin conjugating enzyme (UbcJ))
- ANIA_02490 (putative metaphase-anaphase transition protein (Mlo2))
- ANIA_05351 (putative ubiquitin conjugating enzyme)
- rad5
- ANIA_06052 (uncharacterized protein)
- ANIA_09437 (ubiquitin-protein ligase RKR1)
- ANIA_06049 (RING-H2 finger protein)
- ANIA_00444 (protein hulB)
- ANIA_05495 (putative ubiquitin conjugating enzyme (UbcK))
- ANIA_00911 (anaphase promoting complex subunit DOC1)
- pex10 (ubiquitin-protein ligase peroxin 10)
- ANIA_00226 (putative ubiquitin conjugating enzyme (UbcC))
- ANIA_01143 (E3 ubiquitin-protein ligase)
- ANIA_03689 (RING finger protein)
- ANIA_10240 (SUMO ligase MMS21)
- atg5
- ANIA_10185 (RING finger and CHY zinc finger domain-containing protein)
- ANIA_00482 (putative ubiquitin conjugating enzyme)
- ANIA_04399 (E2 SUMO-conjugating protein UBC9)
- ANIA_00441 (uncharacterized protein)
- ANIA_03447 (putative spindle poison sensitivity protein Scp3)
